Organism: Mus musculus
Source: Alliance of Genome Resources disease annotations
Evidence codes: IEA electronic annotation

Associated genes (18):
- Aste1 (asteroid homolog 1): implicated via orthology, IEA based on ASTE1 (Hsa)
- Mlh1 (mutL homolog 1): implicated via orthology, IEA based on MLH1 (Hsa)
- Msh2 (mutS homolog 2): implicated via orthology, IEA based on MSH2 (Hsa)
- Msh6 (mutS homolog 6): implicated via orthology, IEA based on MSH6 (Hsa), MSH6 (Sce)
- Pms2: implicated via orthology, IEA based on PMS2 (Hsa)
- Pole (polymerase (DNA directed), epsilon): implicated via orthology, IEA based on POLE (Hsa)
- Rnaset2a (ribonuclease T2A): implicated via orthology, IEA based on RNASET2 (Hsa)
- Rnaset2b (ribonuclease T2B): implicated via orthology, IEA based on RNASET2 (Hsa)
- Slc22a19 (solute carrier family 22 (organic anion transporter), member 19): implicated via orthology, IEA based on SLC22A9 (Hsa)
- Slc22a26 (solute carrier family 22 (organic cation transporter), member 26): implicated via orthology, IEA based on SLC22A9 (Hsa)
- Slc22a27 (solute carrier family 22, member 27): implicated via orthology, IEA based on SLC22A9 (Hsa)
- Slc22a28 (solute carrier family 22, member 28): implicated via orthology, IEA based on SLC22A9 (Hsa)
- Slc22a29 (solute carrier family 22. member 29): implicated via orthology, IEA based on SLC22A9 (Hsa)
- Slc22a30 (solute carrier family 22, member 30): implicated via orthology, IEA based on SLC22A9 (Hsa)
- Taf1b (TATA-box binding protein associated factor, RNA polymerase I, B): implicated via orthology, IEA based on TAF1B (Hsa)
- Tfdp1 (transcription factor Dp 1): implicated via orthology, IEA based on TFDP1 (Hsa)
- Tgfbr2 (transforming growth factor, beta receptor II): implicated via orthology, IEA based on TGFBR2 (Hsa)
- Trp53 (transformation related protein 53): implicated via orthology, IEA based on TP53 (Hsa)

Disease: mismatch repair cancer syndrome
A syndrome characterized by predisposition for development of a broad spectrum of malignancies during childhood, including mainly brain, hematological and gastrointestinal cancers that has material basis in homozygous or compound heterozygous mutation in the mismatch repair genes MLH1, MSH2, MSH6, or PMS2 on chromosomes 3p22.2, 2p21-p16, 2p16.3, and 7p22.1, respectively.
Identifier: DOID:0112182
Synonyms: childhood cancer syndrome; CMMRDS; CMMR-D syndrome; CNS tumors with Familial polyposis of the colon; CONSTITUTIONAL MISMATCH REPAIR DEFICIENCY SYNDROME; mismatch repair cancer syndromes
Parent terms: is a autosomal recessive disease; is a Hereditary Neoplastic Syndromes; is a Brain Neoplasms; is a Colorectal Neoplasms
